endocardial cushion
Mus musculus, Alliance of Genome Resources curated wild-type expression

Identifier: EMAPA:16696
Parent terms: part of heart
Child terms with annotated genes: atrioventricular endocardial cushion (118); outflow tract endocardial cushion (51)
Aspect: anatomical structure

Genes expressed here (155):
- Fbln5 (fibulin 5): (TS20, RNA in situ) PMID:10428823
- Gata5 (GATA binding protein 5): (TS20, RNA in situ) PMID:9119112
- Plpp3: (TS20, knock-in reporter) PMID:19123136; (TS20, RNA in situ) PMID:19123136; 1 more
- Zfp704: (TS19, knock-in reporter) PMID:17693064
- Jag1: (TS20, RNA in situ) PMID:10556292
- Epha3: (TS20, RNA in situ) PMID:17046737
- Tbx5: (TS15, RNA in situ) PMID:14550786
- Msx1: (TS15, RNA in situ) PMID:1685989; (TS22, RNA in situ) PMID:1353971; 6 more
- Itgb1: (TS21, immunohistochemistry) PMID:9019241
- Grhl3 (grainyhead like transcription factor 3): (TS20, RNA in situ) PMID:16831572; (TS17, RNA in situ) PMID:16831572
- Thbd (thrombomodulin): (TS15, knock-in reporter) PMID:8681807
- Acvr1 (activin A receptor, type 1): (TS20, RNA in situ) PMID:7577669
- Plxna2: (TS20, RNA in situ) PMID:11688557
- Ccn2: (TS20, RNA in situ) PMID:15376321; (TS22, RNA in situ) PMID:15376321
- Adam19: (TS19, RNA in situ) PMID:14975714
- Emilin1: (TS21, RNA in situ) PMID:12475644
- Fgfr1: (TS20, RNA in situ) PMID:1315677; (TS24, RNA in situ) PMID:1315677
- Acta2: (TS20, immunohistochemistry) PMID:12629673
- Pa2g4: (TS20, RT-PCR) PMID:22242143
- Fblim1: (TS21, RNA in situ) PMID:14757752; (TS17, RNA in situ) PMID:14757752
- Id3: (TS21, RNA in situ) PMID:7655079; (TS19, RNA in situ) PMID:8922523
- Htr2a: (TS16, immunohistochemistry) PMID:10978843
- Rala: (TS24, RNA in situ) PMID:11025226; (TS22, RNA in situ) PMID:11025226; 4 more
- Ate1: (TS17, knock-in reporter) PMID:12098698
- Hsf1: (TS19, immunohistochemistry) PMID:11032181
- Rbp1: (TS20, RNA in situ) PMID:1966045
- Thbs1 (thrombospondin 1): (TS22, RNA in situ) PMID:8400410; (TS21, RNA in situ) PMID:8400410
- Pth1r: (TS19, RNA in situ) PMID:12586782
- Fgfr2: (TS20, RNA in situ) PMID:1315677; (TS15, RNA in situ) PMID:1315677
- Rock1: (TS19, RT-PCR) PMID:15464581; (TS17, RT-PCR) PMID:15464581; 1 more
- Dock1: (TS20, immunohistochemistry) PMID:20829512
- Id2 (inhibitor of DNA binding 2): (TS19, RNA in situ) PMID:8922523
- Bmp4: (TS20, RNA in situ) PMID:11512673; (TS21, RNA in situ) PMID:11512673
- Gal: (TS21, immunohistochemistry) PMID:19263439; (TS17, immunohistochemistry) PMID:19263439
- Col5a1: (TS20, RT-PCR) PMID:22242143
- Ltbp3: (TS21, RNA in situ) PMID:7730318; (TS24, RNA in situ) PMID:7730318
- Pdgfra: (TS24, RNA in situ) PMID:14648841; (TS21, RNA in situ) PMID:14648841; 2 more
- Hand2: (TS15, RNA in situ) PMID:10393122
- Col8a2: (TS20, immunohistochemistry) PMID:1847345; (TS21, immunohistochemistry) PMID:1847345; 1 more
- Ece2: (TS21, RNA in situ) PMID:10811845
- Adamts1: (TS15, immunohistochemistry) PMID:16691565; (TS17, immunohistochemistry) PMID:16691565
- Atp1b1: (TS23, RNA in situ) PMID:21267068
- Shisa2: (TS20, RNA in situ) PMID:17481602
- Stab1: (TS22, RNA in situ) PMID:15907457
- Klf13: (TS19, immunohistochemistry) PMID:17053787; (TS17, immunohistochemistry) PMID:17053787
- Hyal2: (TS20, immunohistochemistry) PMID:28196902
- Fn1: (TS19, immunohistochemistry) PMID:7539359; (TS20, immunohistochemistry) PMID:8937746; 3 more
- Zfpm2: (TS17, RNA in situ) PMID:17274974; (TS24, RNA in situ) PMID:14648841; 1 more
- Pkd1: (TS26, knock-in reporter) PMID:11593033
- Bgn: (TS21, RNA in situ) PMID:12799472
- Tgfb2: (TS21, immunohistochemistry) PMID:11830573; (TS20, immunohistochemistry) PMID:11830573; 5 more
- Col1a1: (TS20, RNA in situ) PMID:8785585
- Hhex: (TS20, RNA in situ) PMID:17274974
- Ralb: (TS21, RNA in situ) PMID:11025226; (TS22, RNA in situ) PMID:11025226; 3 more
- Col8a1: (TS23, immunohistochemistry) PMID:1847345; (TS21, immunohistochemistry) PMID:1847345; 1 more
- Coro1b: (TS20, immunohistochemistry) PMID:23562652
- Tbx2: (TS15, RNA in situ) PMID:15042700
- Crabp2: (TS20, immunohistochemistry) PMID:21409183; (TS22, immunohistochemistry) PMID:21409183
- Gjc1: (TS15, knock-in reporter) PMID:10903175; (TS17, knock-in reporter) PMID:10903175; 1 more
- Cyp26b1: (TS20, RNA in situ) PMID:32001436
- Gadd45a: (TS20, RNA in situ) PMID:22242143; (TS20, RT-PCR) PMID:22242143
- Ca2: (TS15, immunohistochemistry) PMID:9084825
- Edn1: (TS19, RNA in situ) PMID:7615798
- Tnr: (TS15, immunohistochemistry) PMID:1696875
- Trib3: (TS20, RT-PCR) PMID:22242143
- Hsf2: (TS19, immunohistochemistry) PMID:11032181
- Rock2: (TS15, RT-PCR) PMID:15464581; (TS19, RT-PCR) PMID:15464581; 3 more
- Mmrn2: (TS19, RNA in situ) PMID:14996434
- Grhl1: (TS20, RNA in situ) PMID:16831572; (TS23, RNA in situ) PMID:16831572; 3 more
- Eng: (TS17, knock-in reporter) PMID:10562296
- Sox4: (TS24, RNA in situ) PMID:14648841; (TS20, RNA in situ) PMID:18403418; 1 more
- Tmsb10: (TS20, RNA in situ) PMID:8925915; (TS15, RNA in situ) PMID:8925915; 1 more
- Zfpm1: (TS21, RNA in situ) PMID:14648841; (TS24, RNA in situ) PMID:14648841
- Tgfbi: (TS17, RNA in situ) PMID:15907457; (TS22, RNA in situ) PMID:15907457; 3 more
- Brwd1: (TS20, immunohistochemistry) PMID:12889071
- Col2a1: (TS20, RT-PCR) PMID:22242143; (TS20, immunohistochemistry) PMID:12883905; 1 more
- Lbh: (TS15, RNA in situ) PMID:15958514
- Has2: (TS17, RNA in situ) PMID:16458617
- Bmp6: (TS17, RNA in situ) PMID:1893873
- Tbx20: (TS20, immunohistochemistry) PMID:21586270; (TS17, immunohistochemistry) PMID:21586270; 2 more
- Mapk3: (TS19, immunohistochemistry) PMID:15273746; (TS22, immunohistochemistry) PMID:19161227
- Tgfb1: (TS19, RNA in situ) PMID:12815630; (TS15, RNA in situ) PMID:1696875; 1 more
- Tcf21: (TS15, RNA in situ) PMID:9733105
- Id1: (TS19, RNA in situ) PMID:8922523; (TS17, RNA in situ) PMID:1361374; 2 more
- Chst11: (TS16, RNA in situ) PMID:12351172
- Efna1: (TS20, RNA in situ) PMID:17046737
- Cd44: (TS17, immunohistochemistry) PMID:7507029
- Sema3c: (TS20, RT-PCR) PMID:22242143; (TS20, RNA in situ) PMID:22242143
- Fbln1: (TS17, RNA in situ) PMID:8850569; (TS15, immunohistochemistry) PMID:16691565
- Erbb3: (TS26, RNA in situ) PMID:9342050; (TS20, RNA in situ) PMID:17274974; 6 more
- Tgfb3: (TS21, RNA in situ) PMID:12815630; (TS20, RNA in situ) PMID:12815630
- Sox12 (SRY (sex determining region Y)-box 12): (TS20, RNA in situ) PMID:18403418
- Hbegf: (TS17, knock-in reporter) PMID:20530548; (TS20, knock-in reporter) PMID:20530548
- Vcan: (TS22, immunohistochemistry) PMID:24623077; (TS21, immunohistochemistry) PMID:17822691; 2 more
- Col3a1 (collagen, type III, alpha 1): (TS20, RNA in situ) PMID:8785585
- Rab39b (RAB39B, member RAS oncogene family): (TS20, RT-PCR) PMID:22242143; (TS20, RNA in situ) PMID:22242143
- Vegfa: (TS15, knock-in reporter) PMID:10433823
- Nf1: (TS20, RNA in situ) PMID:9778496; (TS20, RNA in situ) PMID:17274974; 2 more
- Kdr: (TS20, immunohistochemistry) PMID:20816797
- Fbln2: (TS17, RNA in situ) PMID:8850569
- Pecam1 (platelet/endothelial cell adhesion molecule 1): (TS21, RNA in situ) PMID:9778496; (TS19, immunohistochemistry) PMID:7956830
- Twist1: (TS20, RNA in situ) PMID:22242143
- Itga4: (TS17, knock-in reporter) PMID:12021259; (TS19, immunohistochemistry) PMID:7539359; 1 more
- Col6a3: (TS21, immunohistochemistry) PMID:9520112
- Erbb4: (TS23, RNA in situ) PMID:9342050; (TS26, RNA in situ) PMID:9342050
- Gata6: (TS19, immunohistochemistry) PMID:14516673; (TS20, RNA in situ) PMID:18191120
- Or52e19b: (TS15, immunohistochemistry) PMID:26116001
- Kcne1: (TS17, knock-in reporter) PMID:12741710
- Runx2: (TS24, RNA in situ) PMID:14648841; (TS19, RNA in situ) PMID:14648841; 1 more
- Crip2: (TS17, immunohistochemistry) PMID:21601656
- Foxc2 (forkhead box C2): (TS19, RNA in situ) PMID:14648841
- Dkk3: (TS20, RNA in situ) PMID:10495270
- Meox1: (TS20, RNA in situ) PMID:17274974
- Mapk1: (TS22, immunohistochemistry) PMID:19161227; (TS19, immunohistochemistry) PMID:15273746
- Cdh5: (TS22, immunohistochemistry) PMID:19161227
- Gata4: (TS16, RNA in situ) PMID:8045339; (TS15, immunohistochemistry) PMID:24474767; 1 more
- Tgfbr2: (TS17, RNA in situ) PMID:8541216
- Ccnd2: (TS15, immunohistochemistry) PMID:24474767
- Dkk1: (TS20, RNA in situ) PMID:10495270
- Nfatc1: (TS17, immunohistochemistry) PMID:9515963; (TS19, immunohistochemistry) PMID:20816797; 1 more
- Ackr3: (TS17, RNA in situ) PMID:21246655
- Smad6: (TS20, RNA in situ) PMID:17274974; (TS15, RNA in situ) PMID:14648841; 3 more
- Vegfd: (TS20, RNA in situ) PMID:9622638
- Postn: (TS21, RNA in situ) PMID:12799472; (TS17, RNA in situ) PMID:15907457; 9 more
- Lmcd1: (TS20, RNA in situ) PMID:16199866
- Col6a1: (TS21, immunohistochemistry) PMID:9520112
- Emilin2: (TS19, RNA in situ) PMID:14996434; (TS17, RNA in situ) PMID:14996434
- Serpinb9b: (TS20, RT-PCR) PMID:22242143; (TS20, RNA in situ) PMID:22242143
- Nras: (TS20, RT-PCR) PMID:22242143
- Ltbp1: (TS19, immunohistochemistry) PMID:9931372
- Hey2 (hairy/enhancer-of-split related with YRPW motif 2): (TS17, RNA in situ) PMID:16894625
- Msx2: (TS20, RNA in situ) PMID:11512673; (TS21, RNA in situ) PMID:9778496; 3 more
- Foxo1: (TS19, knock-in reporter) PMID:21397048
- Mtus1: (TS19, immunohistochemistry) PMID:24288149; (TS17, RNA in situ) PMID:24288149
- Tubb3: (TS20, RT-PCR) PMID:22242143; (TS20, RNA in situ) PMID:22242143
- Flna: (TS21, immunohistochemistry) PMID:20549728
- Rarg: (TS17, RNA in situ) PMID:1353971; (TS20, RNA in situ) PMID:1966045; 2 more
- Bmp2: (TS20, RNA in situ) PMID:11512673; (TS21, RNA in situ) PMID:11512673
- Snai2: (TS17, immunohistochemistry) PMID:21597012; (TS19, immunohistochemistry) PMID:18663143
- Col6a2: (TS21, immunohistochemistry) PMID:9520112
- Sgo1: (TS23, immunohistochemistry) PMID:28465207; (TS20, knock-in reporter) PMID:28465207; 2 more
- Lox (lysyl oxidase): (TS21, RNA in situ) PMID:12524683
- Htr2c: (TS19, immunohistochemistry) PMID:10978843; (TS23, immunohistochemistry) PMID:10978843
- Ceacam1: (TS23, RNA in situ) PMID:2133556
- Skil: (TS17, RNA in situ) PMID:8834472
- F2r: (TS20, RNA in situ) PMID:8291612; (TS17, RNA in situ) PMID:8291612; 1 more
- Lgr5: (TS21, RNA in situ) PMID:29859889
- Htra1: (TS15, RNA in situ) PMID:18570253
- Edil3: (TS21, RNA in situ) PMID:9778496; (TS19, RNA in situ) PMID:14648841; 1 more
- Tmsb4x: (TS19, RNA in situ) PMID:15565145; (TS16, RNA in situ) PMID:14516662; 2 more
- Cxcr4: (TS20, immunohistochemistry) PMID:20829512
- Sox9: (TS24, RNA in situ) PMID:9119111; (TS17, immunohistochemistry) PMID:9119111; 4 more
- Itga6: (TS21, RNA in situ) PMID:9019241; (TS21, immunohistochemistry) PMID:9019241
- Crabp1: (TS22, immunohistochemistry) PMID:21409183; (TS20, immunohistochemistry) PMID:21409183
- Nrg1: (TS19, RNA in situ) PMID:14975714; (TS19, RNA in situ) PMID:14648841; 5 more

Further genes annotated to more specific terms (67):
Evc2, Robo4, Katnb1, Fmod, Map3k3, Mcu, Evc, Notch1, Wnt2, Mki67, Vasn, Hapln1, Casp3, Wnt4, Erg, H19, Adamts19, Fzd2, Notch2, Arl13b, Ccn1, Fgfrl1, Fbn2, Ptprc, Sgk3,
Myc, Adamts5, Cdkn1b, Fzd10, Arid3b, Lmna, Col1a2, Dchs1, Pkd2, Atp2a2, Hand1, Shc4, Pdlim7, Bmp1, Gja4, Fxn, Tnc, Isl1, Epor, Enc1, Vcam1, Flt1, Htr2b, Sfrp2, Ift88,
Ca3, Snai1, Inhba, Lef1, Lmo2, Plxna1, Ugdh, Fbn1, Hspg2, Foxc1, Pbx1, Myl7, Lum, Smad7, Tubg1, Prrx1, Tubg2
